# Renal anemia

Organism: Homo sapiens
Source: DisGeNET, all sources
Class: Disease or Syndrome

Score 0.1 to 0.3 (1):
EPO

Score below 0.1, mostly text-mined (11):
HAMP FGF23 AGT ACE EPOR GNAS PDC PTH VDR QRSL1 IGAN1

UMLS: C1142276
